GO term: endocytosis, site selection
Species: Candidozyma auris
Database: Gene Ontology annotations
Description: The process of selecting and or marking the position where endocytosis will occur.
Identifier: GO:0120207
Parent terms: is a protein localization to cell periphery; part of endocytosis
Aspect: biological process
Evidence codes: IEA electronic annotation

Genes annotated directly (1):
- B9J08_003427: acts upstream of or within, IEA
